HUH7_LIVER
Homo sapiens, Harmonizome dataset CCLE Cell Line Proteomics

Hepatocellular Carcinoma cell line (Cancer Cell Line Encyclopedia)

Link: https://depmap.org/portal/cell_line/HUH7_LIVER
Set type: cell line
Association: gene-cell line associations by differential expression of genes across cell lines
Measurement: protein expression by mass spectrometry

Genes (313):
HASPIN PWWP2A ENGASE UQCC3 ACD PTK2B ABLIM3 HTRA1 ALKBH8 LAMTOR3 CYTH2 APLP2 SURF1 RALGAPA2 CEP85 THUMPD1 DSG3 BCL7C YIPF6 MAX MLX PPP1R14C TAP2 COPS7A PRKCZ
SDHAF4 PTGR3 BCL9 TCP11L1 DHTKD1 SERPINF1 GIT2 AP4M1 CAB39L MAP3K5 TRPT1 ESPN KCTD12 STK16 KLHL12 DIP2B UBE2G2 FIS1 TUBGCP3 SLC67A1 HSCB OTUD3 NUP205 CBX4 RNF126
TM9SF4 HLA-DRB1 MRPS28 PHF20 PRPF3 C2CD2L SFI1 CDIPT PODXL2 HSPBAP1 VANGL1 RPL28 BUB3 BRD4 DMTN MXRA7 POLR2B DDX46 KDM5B CAMK4 UBE2O HYCC1 MAF1 PRRC2C BGN
PHAX SLC35F2 TAP1 ACAD9 JTB DENND6A DNAJA1 HAUS8 LDAF1 TXNIP PACSIN3 MAPK6 CKAP2 NNMT LENG8 TTL RFX7 TANGO2 UFL1 PADI3 TRIM2 PNMA2 ITGA4 MAP7D1 SDR39U1
HMGN4 BOLA1 KYAT3 DCUN1D4 RPS11 MCTP2 TPRKB RNF167 MIA3 ABCA2 PHF1 ABI2 MTCL2 HIF1AN WRNIP1 ARMH3 MVB12A TOM1L1 SLX4 PRSS23 BUD31 GFPT1 DDX41 TSFM RUNX2
P4HA1 TALDO1 ERAP1 RTRAF CDPF1 MIMS2 KCTD3 KBTBD2 SLC7A5 ARL6IP5 WASF2 ACAP2 MICALL1 LEMD3 TBL1XR1 ZBTB7B HSPA1A NRBF2 PFKFB4 POLM TAPBP RAB8A MRC2 USP39 GPSM1
DUT MRM1 LACTB2 ABR HNRNPA1 GPA33 SNX15 CAMKMT HECTD4 WDR73 RASSF2 UQCC1 FABP6 NRBP1 HSD17B10 CD58 PSMB9 CFAP418 TRIP11 TMED1 DUSP11 POFUT1 RIPK2 HK2 HSPA6
GARS1 USP14 NOL12 DLD TRMT10C PKM METTL18 LAGE3 PRKAR2A SOD2 BAZ2A SUGCT MON1B MAT2A STRN HOMER2 NMRAL1 PCOLCE ZHX3 ANKS1A AGR2 GLMN CDC5L RPL6 ANXA1
UPRT KRT6B CALCOCO1 NUDT2 KRT80 LEO1 NUP153 TNIP1 CLIP1 SEC24A RAB3GAP2 HJURP ABI1 PTPN14 CYB5R1 DAPK3 PLGRKT GATAD1 PDE2A DEGS1 SIVA1 AHCYL2 EPS15L1 CRLF3 NRM
TACC3 GLRX2 SYMPK NUP214 H1-0 PELI2 DTX2 CAPNS1 MTA2 EIF2S2 SC5D RAB9B MCRIP2 FILIP1L PYCR3 UTP14A SLC9A1 ITGA3 BNIP1 PYCARD GNL3 CTNND1 SLC9A6 LUZP1 TAOK2
LIN52 SLC5A3 TUSC1 CDK3 FHIP2A DVL1 ANKRD16 ZNF22 AMH MB21D2 GBP1 C12orf43 PRRC1 INTS6 BBX LRP8 CARD19 PLEK2 LSM4 YRDC TOMM20 GNPAT OSBPL11 RNF149 BCCIP
PWP2 PLEKHA4 GLIPR1 LAMB1 TPBG CNIH4 KRT5 MRPS18C TRMT61A PCNA SLF2 HMGB2 CCNL2 RBM17 ASCC1 MRRF LIG4 ZKSCAN1 PLEKHA7 NEK1 SSR3 RHOT1 GLMP TASP1 THOC6
SERPINI1 EPHA1 S100A2 DIP2A ATF3 TOM1 GPC1 MRPL41 PRDX1 NT5C2 ATG3 EPS8L1 FNTB
